Organism: Caenorhabditis elegans
Source: Alliance of Genome Resources disease annotations
Evidence codes: IEA electronic annotation

Associated genes (7):
- ace-1 (Acetylcholinesterase 1): implicated via orthology, IEA based on BCHE (Hsa)
- ace-2 (Carboxylic ester hydrolase): implicated via orthology, IEA based on BCHE (Hsa)
- mpk-1 (Mitogen-activated protein kinase mpk-1): implicated via orthology, IEA based on Mapk1 (Rno)
- npr-8 (G-protein coupled receptors family 1 profile domain-containing protein;putative G-protein coupled receptor npr-8): marker via orthology, IEA based on Npy5r (Rno)
- oaz-1 (Ornithine decarboxylase antizyme): implicated via orthology, IEA based on OAZ1 (Hsa)
- pat-3 (Integrin beta pat-3): implicated via orthology, IEA based on ITGB2 (Hsa)
- zmp-6 (Peptidase metallopeptidase domain-containing protein): marker via orthology, IEA based on Mmp7 (Rno)

Disease: coronary restenosis
Recurrent narrowing or constriction of a coronary artery following surgical procedures performed to alleviate a prior obstruction.
Identifier: DOID:4247
Synonyms: coronary restenoses
Parent terms: is a coronary stenosis
